granulocyte migration
Sus scrofa, Gene Ontology annotations

The movement of a granulocyte within or between different tissues and organs of the body.

Identifier: GO:0097530
Parent terms: is a myeloid leukocyte migration
Child terms with annotated genes: granulocyte chemotaxis (44); eosinophil migration (12); neutrophil migration (38)
Aspect: biological process
Evidence codes: IEA electronic annotation

Genes annotated directly (1):
- JAM3 (junctional adhesion molecule 3): involved in, IEA

Further genes annotated to more specific terms (50):
- A0A287BFR1
- A0A8W4F6C3
- AMCF-II (alveolar macrophage-derived chemotactic factor-II)
- ANXA1 (annexin A1)
- CCL11 (chemokine (C-C motif) ligand 11)
- CCL16 (C-C motif chemokine ligand 16)
- CCL19 (C-C motif chemokine ligand 19)
- CCL2 (chemokine (C-C motif) ligand 2)
- CCL22 (C-C motif chemokine ligand 22)
- CCL25 (C-C motif chemokine ligand 25)
- CCL26 (C-C motif chemokine ligand 26)
- CCL27 (C-C motif chemokine ligand 27)
- CCL3L1 (chemokine (C-C motif) ligand 3-like 1)
- CCL4 (C-C motif chemokine ligand 4)
- CCL5 (C-C motif chemokine ligand 5)
- CCL8 (chemokine (C-C motif) ligand 8)
- CKLF (chemokine like factor)
- CXADR (CXADR Ig-like cell adhesion molecule)
- CXCL10 (C-X-C motif chemokine ligand 10)
- CXCL11 (C-X-C motif chemokine ligand 11)
- CXCL13 (C-X-C motif chemokine ligand 13)
- CXCL2 (chemokine (C-X-C motif) ligand 2)
- CXCL8 (C-X-C motif chemokine ligand 8)
- CXCL9 (C-X-C motif chemokine ligand 9)
- DPEP1 (dipeptidase 1)
- EDN2 (endothelin 2)
- EMP2 (epithelial membrane protein 2)
- GBF1 (golgi brefeldin A resistant guanine nucleotide exchange factor 1)
- GP2 (glycoprotein 2)
- GPR35 (G protein-coupled receptor 35)
- IRAK4 (interleukin 1 receptor associated kinase 4)
- ITGB2 (integrin subunit beta 2)
- JAML (junction adhesion molecule like)
- LOC100124654 (C-X-C chemokine receptor type 2)
- LOC100515345 (C-X-C chemokine receptor type 2)
- LOC100520680 (platelet factor 4)
- LOC100525396 (growth-regulated protein homolog gamma-like)
- PECAM1 (platelet and endothelial cell adhesion molecule 1)
- PIKFYVE (phosphoinositide kinase, FYVE-type zinc finger containing)
- PLA2G1B (phospholipase A2 group IB)
- PPBP (pro-platelet basic protein)
- PPIA (peptidylprolyl isomerase A)
- PPIB (peptidylprolyl isomerase B)
- PRTN3 (proteinase 3)
- S100A8 (S100 calcium binding protein A8)
- S100A9 (S100 calcium binding protein A9)
- SCG2 (secretogranin II)
- SYK (spleen associated tyrosine kinase)
- TGFB2 (transforming growth factor beta 2)
- UMOD (uromodulin)
